Fetal_membrane
Homo sapiens, Enrichr library Jensen TISSUES

Set type: genes or proteins expressed in a tissue or cell type
Resource: http://tissues.jensenlab.org/

Genes (26):
CD34 CD44 CXCL8 EGF ENG FLT1 HBA1 HSD11B1 IGFBP1 IL1B MMP1 MMP2 MMP8 MMP9 NT5E OXT PGF PNLIP POU5F1 PRL PTPRC SERPINH1 SRC TIMP1 TIMP2
TNF
